Organism: Caenorhabditis elegans
Source: WormEnrichr library GO Biological Process 2018
Set type: genes annotated to a Gene Ontology biological process

Genes (28):
- abts-1 (Anion exchange protein)
- sulp-5 (STAS domain-containing protein)
- sulp-3 (Sulfate permease family protein 3)
- abts-4 (Anion exchange protein)
- nhx-1 (Sodium/hydrogen exchanger)
- nhx-8 (Sodium/hydrogen exchanger)
- sulp-1 (STAS domain-containing protein)
- nhx-3 (putative Na(+)/H(+) antiporter nhx-3)
- sulp-2 (STAS domain-containing protein)
- cln-3.1 (Battenin)
- sulp-8 (STAS domain-containing protein)
- cln-3.2 (Battenin)
- sulp-7 (SLC26A/SulP transporter domain-containing protein;STAS domain-containing protein)
- gphr-1 (Golgi pH regulator)
- gphr-2 (Golgi pH regulator)
- vha-12 (V-type proton ATPase subunit B 1)
- vha-14 (V-type proton ATPase subunit D)
- abts-2 (Bicarbonate transporter-like transmembrane domain-containing protein)
- nhx-2 (Na(+)/H(+) exchanger protein 2)
- nhx-9 (putative Na(+)/H(+) antiporter nhx-9)
- pbo-4 (Na(+)/H(+) exchanger protein 7)
- cln-3.3 (Battenin)
- abts-3 (Bicarbonate transporter-like transmembrane domain-containing protein)
- sulp-6 (STAS domain-containing protein)
- nhx-4 (Sodium/hydrogen exchanger)
- nhx-5 (Sodium/hydrogen exchanger)
- nhx-6 (Sodium/hydrogen exchanger)
- sulp-4 (STAS domain-containing protein)

Set: regulation of intracellular pH (GO:0051453)
